negative regulation of hormone biosynthetic process
Mus musculus, Gene Ontology annotations

Any process that stops, prevents, or reduces the frequency, rate or extent of the chemical reactions and pathways resulting in the formation of hormones.

Identifier: GO:0032353
Synonyms: down regulation of hormone biosynthetic process; down-regulation of hormone biosynthetic process; downregulation of hormone biosynthetic process
Parent terms: is a negative regulation of biosynthetic process; is a negative regulation of hormone metabolic process; is a regulation of hormone biosynthetic process
Regulates: negatively regulates hormone biosynthetic process
Child terms with annotated genes: negative regulation of steroid hormone biosynthetic process (6); negative regulation of androgen biosynthetic process (1)
Aspect: biological process
Evidence codes: IMP mutant phenotype

Genes annotated directly (1):
- Cacna1a (calcium channel, voltage-dependent, P/Q type, alpha 1A subunit): acts upstream of or within, IMP (negatively regulates hormone biosynthetic process) PMID:11182254

Further genes annotated to more specific terms (7):
Pde8b, Bmp2, Rest, Dkk3, Atp1a1, Bmp5, Wnt4
